Organism: Mus musculus
Source: miEAA, miRWalk GO mature

microRNAs (6):
- mmu-miR-362-5p
- mmu-miR-340-5p
- mmu-miR-301b-3p
- mmu-miR-324-3p
- mmu-miR-15a-5p
- mmu-miR-181a-5p

microRNA set: GO0035810 positive regulation of urine volume
